Organism: Rattus norvegicus
Source: Alliance of Genome Resources disease annotations
Evidence codes: IEA electronic annotation

Associated genes (3):
- Cyp26a1 (cytochrome P450, family 26, subfamily a, polypeptide 1): marker via orthology, IEA based on CYP26A1 (Hsa)
- Gpx3 (glutathione peroxidase 3): implicated via orthology, IEA based on GPX3 (Hsa)
- Gpx7 (glutathione peroxidase 7): implicated via orthology, IEA based on GPX7 (Hsa)

Disease: Barrett's adenocarcinoma
Identifier: DOID:7941
Synonyms: adenocarcinoma arising in Barrett's mucosa; Barrett adenocarcinoma
Parent terms: is a esophagus adenocarcinoma
